transduction
Homo sapiens, Harmonizome dataset GeneRIF Biological Term Annotations

The transfer of genetic information to a bacterium from a bacteriophage or between bacterial or yeast cells mediated by a phage vector. (Gene Ontology, GO_0009293)

Set type: biological term
Association: gene-biological term associations from literature-supported statements describing functions of genes
Measurement: association by literature curation

Genes (800):
ABCA1, ABCB1, ABCC8, ABL1, ACAT1, ACTN1, ADAM10, ADGRB1, ADIPOQ, ADIPOR1, ADORA1, ADORA2A, ADRB1, ADRB2, AGER, AGPAT2, AGT, AGTR1, AGTR2, AIF1, AKAP13, AKT1, AKT1S1, AKT3, ALAS1,
ALK, ALOX15, AMH, ANGPTL4, ANPEP, ANXA1, ANXA2, APBA2, APBB1, APBB1IP, APOE, APPL1, APPL2, AQP1, AR, AREG, ARF1, ARF6, ARHGEF7, ARRB1, ARRB2, ASPH, ASPN, ATM, ATP1A1,
ATP1B1, ATP2B2, ATP2B4, ATP6AP2, ATP7A, ATR, AVPR2, AXL, B2M, B4GALNT2, B4GALT1, BBC3, BCCIP, BCL2, BCL2L1, BCR, BDKRB1, BDKRB2, BDNF, BIRC5, BLNK, BMP2, BMPR2, BRD2, BSG,
BTK, C1QTNF1, CALCA, CALR, CAMP, CARD9, CARM1, CASP3, CASP8, CASR, CAV1, CBL, CCDC88A, CCKBR, CCL2, CCL3L1, CCL5, CCN1, CCN2, CCN3, CCN4, CCN5, CCNA2, CCND1, CCR1,
CCR2, CCR5, CCT7, CD160, CD19, CD1D, CD244, CD247, CD28, CD36, CD37, CD38, CD3E, CD40, CD40LG, CD44, CD46, CD48, CD59, CD74, CD80, CD81, CDC37, CDC42, CDC73,
CDCP1, CDH1, CDH2, CDKN1A, CDKN1B, CDKN2A, CEBPB, CEBPD, CHEK2, CHIT1, CHRM1, CHRNA7, CIP2A, CISH, CLDN1, CLTC, CNR1, CNR2, COIL, COPS5, COX19, CREB3L4, CREG1, CRH, CRHR1,
CRHR2, CRK, CRY2, CSE1L, CSF1R, CSK, CSNK1A1, CSNK1D, CSNK1E, CSNK2A1, CTNNAL1, CTNNB1, CUL1, CUX1, CX3CL1, CXADR, CXCL12, CXCL8, CXCR1, CXCR2, CXCR4, CXCR5, CYSLTR1, DAPK1, DCAF1,
DCN, DEFB4A, DEK, DHH, DLC1, DLL4, DOCK2, DPP4, DRD3, DTNA, DUSP1, DYNLL1, E2F1, ECSIT, EDN1, EEF1A1, EFNA5, EGF, EGFR, EGLN1, EGR1, EIF2AK2, EIF4G1, ENKUR, EOLA1,
EPCAM, EPHA2, EPO, EPOR, EPS8, ERBB2, EREG, ERG, ESR1, ESR2, EVC, EVC2, EZR, F10, F2, F2R, F2RL1, F2RL3, F3, F7, FADD, FANCL, FAS, FASLG, FASN,
FCER2, FCGR2A, FCGR3A, FER, FGF2, FGF23, FGFR1, FGFR2, FGFR3, FHIT, FKBP5, FLI1, FLII, FLOT1, FLT1, FLT3, FLT4, FOLH1, FOXP3, FSHR, FSTL3, FYN, FZD1, G3BP1, GAB1,
GADD45B, GAS6, GATA1, GCLC, GDA, GDF5, GFER, GFRA4, GH1, GHR, GIT1, GJA1, GJB1, GLI1, GLRA1, GLRX, GNAI1, GNAO1, GNAQ, GNAS, GNB3, GNRHR, GOLPH3, GP1BA, GPC1,
GRB14, GRB2, GRB7, GRK5, GSK3B, GSN, GSTP1, GUCY2D, H2AX, HDAC1, HDAC2, HFE, HGF, HHIP, HIF1A, HK1, HLA-DRA, HLA-DRB1, HMGB1, HMOX1, HNRNPD, HNRNPK, HOXB4, HOXD3, HPSE,
HRAS, HRH1, HRH4, HSPB1, HSPE1, HTR1A, HTR2A, HTR2C, HTR6, HTRA2, ICAM1, IFI16, IFIH1, IFNA1, IFNG, IFNGR1, IFNL1, IGF1, IGF1R, IGF2, IGFBP5, IHH, IKBKB, IKBKG, IKZF1,
IL10RB, IL11, IL13, IL15RA, IL17A, IL17RA, IL17RD, IL18, IL18R1, IL18RAP, IL19, IL1A, IL1B, IL1RAP, IL2, IL20, IL20RA, IL21, IL21R, IL22, IL22RA1, IL23A, IL24, IL26, IL27,
IL2RB, IL2RG, IL31RA, IL5, IL6, IL6ST, IL7, IL7R, INS, INSR, IRAK1, IRAK4, IRF3, IRF7, IRF9, IRS1, ITGA2, ITGA2B, ITGA3, ITGA5, ITGAV, ITGB1, ITGB3, ITGB4, ITGB5,
JAK1, JAK2, JAK3, JUN, KCNMA1, KCNQ1, KDR, KIT, KITLG, KLF4, KLF6, KLK3, KLRB1, KLRK1, KNDC1, KNG1, KRAS, KRT8, LANCL2, LAT, LEP, LEPR, LHCGR, LHFPL5, LIF,
LIFR, LNX1, LRP12, LRP5, LRP6, LRRK2, LTBR, LY96, LYN, LYST, MACC1, MACROD1, MAOB, MAP2K2, MAP2K3, MAP2K4, MAP2K5, MAP2K6, MAP2K7, MAP3K14, MAP3K15, MAP3K7, MAPK1, MAPK12, MAPK14,
MAPK3, MAPK8, MAPK9, MARK2, MAVS, MC3R, MCC, MCHR1, MCL1, MDC1, MDK, MEN1, MET, MGAT5, MIF, MIR145, MIR146B, MIR19A, MIR302A, MIR34A, MMP1, MMP13, MMP2, MMP7, MMP9,
MPDZ, MPL, MPO, MS4A1, MSN, MTNR1A, MTOR, MUC1, MUC5AC, MYC, MYD88, MYH9, MYOCD, NANOG, NCAM1, NCK2, NCOA3, NDP, NEDD9, NEK6, NEK9, NELFCD, NEO1, NEUROD1, NF1,
NFKB1, NGB, NHERF1, NISCH, NLRP3, NLRP6, NMNAT1, NOD1, NOD2, NOS1, NOS2, NOS3, NOTCH1, NOTCH4, NOX4, NPY1R, NR1H3, NR1I3, NR3C1, NR3C2, NRAS, NRG1, NTRK1, NUCLEOLIN, NUP214,
OPRK1, OPRL1, OPRM1, OTOF, P2RX1, P2RY1, P2RY12, P4HTM, PA2G4, PAK2, PARD3, PARD6A, PARP1, PAX3, PAX4, PAX5, PCLAF, PCNA, PDE3A, PDGFRA, PDGFRB, PDIA3, PDX1, PDXP, PEBP1,
PECAM1, PER1, PEX2, PF4, PHB1, PIK3CA, PIK3CG, PIK3R1, PIN1, PKD1, PLA2G2A, PLA2G7, PLAU, PLAUR, PLCB2, PLCB3, PLCG1, PLCG2, PLD3, PLK1, PLTP, PNOC, PPARA, PPARD, PPARG,
PPARGC1A, PRKAA1, PRKAB1, PRKACA, PRKACG, PRKAG2, PRKCA, PRKCB, PRKCD, PRKCE, PRKCQ, PRKCZ, PRKD2, PRKDC, PRKG2, PRL, PRLR, PRMT5, PRNP, PRRG2, PSEN1, PTAFR, PTCH1, PTEN, PTGER1,
PTGER2, PTGFR, PTGS2, PTH1R, PTHLH, PTK2, PTK2B, PTK6, PTP4A3, PTPN1, PTPN11, PTPN12, PTPN13, PTPN22, PTPRC, PTPRM, PWP1, PXN, RAB5A, RAC1, RAC2, RACK1, RAD9A, RAF1, RAG1,
RAG2, RANBP9, RAPGEF3, RARA, RASGRP1, RB1, RBPJ, RELA, REN, RET, RETN, RGS16, RGS2, RGS21, RHEB, RHOA, RHOC, RIGI, RIN1, RLN3, RNF169, RPS6KB1, RPSA, RUNX2, RUNX3,
RXFP1, RXFP3, RXRA, RYBP, RYR1, S1PR1, SCD5, SCG3, SCIMP, SCNN1A, SCNN1B, SCNN1G, SCO1, SCO2, SDC2, SDC4, SDCBP, SEL1L, SELL, SELPLG, SERPINB2, SERPINB5, SERTAD3, SFPQ, SGK1,
SH2D1A, SH2D4A, SH3KBP1, SHB, SHH, SIRPA, SIRT1, SIVA1, SKAP1, SLAMF1, SLC12A2, SLC12A4, SLC16A1, SLC22A6, SLC35A3, SMAD1, SMAD2, SMAD3, SMAD4, SMAD7, SMARCB1, SNAI2, SNAP23, SNX9, SOCS3,
SOCS7, SOD1, SORBS2, SOX17, SOX9, SP1, SPHK1, SPP1, SQSTM1, SRC, SRPK1, SSTR5, STAB2, STAT1, STAT3, STAT5A, STAT6, STK11, STK26, STUB1, SV2A, SYK, TAB2, TAF15, TAGLN3,
TAL1, TANK, TAT, TBK1, TBKBP1, TCF7, TCF7L2, TEK, TERT, TGFA, TGFB1, TGFB1I1, TGFB2, TGFBI, TGFBR1, TGFBR2, TGFBR3, THPO, TICAM2, TIMM8A, TIMP1, TIRAP, TLN1, TLR1, TLR2,
TLR3, TLR4, TLR6, TLR9, TMEM8B, TMPRSS2, TMSB10, TNF, TNFAIP8, TNFRSF11B, TNFRSF14, TNFRSF1A, TNFRSF1B, TNFRSF8, TNFRSF9, TNFSF10, TNFSF13B, TNNC1, TNNI3, TOP1, TOP2A, TP53, TP63, TRA, TRAF2,
TRAF3, TRAF6, TRAF7, TRB, TRIM25, TRIM5, TRIP10, TRPA1, TRPV1, TRPV2, TRRAP, TSC22D3, TSHR, TXN, TXNIP, TYK2, TYMP, TYRO3, TYROBP, UBE2I, UBR1, UBR5, UCHL1, UNG, UTS2,
UXT, VAV1, VCAM1, VCL, VDR, VEGFA, VEGFC, VIM, VWF, WAS, WDR26, WFDC2, WNT1, WNT5A, WSB2, WWOX, XIAP, YAP1, YTHDF2, ZAP70, ZBTB1, ZBTB16, ZFHX3, ZFPM1, ZNF580
